symporter activity
Aspergillus nidulans FGSC A4, Gene Ontology annotations

Enables the active transport of a solute across a membrane by a mechanism whereby two or more species are transported together in the same direction in a tightly coupled process not directly linked to a form of energy other than chemiosmotic energy.

Identifier: GO:0015293
Parent terms: is a secondary active transmembrane transporter activity
Child terms with annotated genes: solute:monoatomic cation symporter activity (103)
Aspect: molecular function
Evidence codes: IBA biological aspect of ancestor; IEA electronic annotation

Genes annotated directly (2):
- ANIA_06782 (dicarboxylate/amino acid:cation symporter): enables, IEA
- ANIA_05493 (protein cntA): enables, IBA

Further genes annotated to more specific terms (102):
- ANIA_00233 (putative MFS sugar transporter)
- ANIA_00250 (xylose transporter xtrD)
- ANIA_00501 (uncharacterized protein)
- ANIA_00660 (protein furA)
- ANIA_00713 (uncharacterized protein)
- ANIA_00938 (putative MFS quinate transporter)
- ANIA_01109 (putative MFS sugar transporter)
- ANIA_01276 (sugar porter family MFS transporter)
- ANIA_01577 (putative MFS lactose permease)
- ANIA_01797 (sugar porter family MFS transporter)
- ANIA_01830 (uncharacterized protein)
- ANIA_01865 (putative MFS sugar transporter)
- ANIA_01889 (uncharacterized protein)
- ANIA_02289 (putative sucrose transporter)
- ANIA_02465 (uncharacterized protein)
- ANIA_02466 (sugar porter family MFS transporter)
- ANIA_02475 (putative sugar transporter mstB)
- ANIA_02544 (uncharacterized protein)
- ANIA_02584 (sugar porter family MFS transporter)
- ANIA_02585 (sugar porter family MFS transporter)
- ANIA_02601 (putative MFS maltose transporter)
- ANIA_02614 (uncharacterized protein)
- ANIA_02665 (sugar porter family MFS transporter)
- ANIA_02814 (putative MFS lactose permease)
- ANIA_02958 (putative MFS sugar transporter)
- ANIA_02974 (uncharacterized protein)
- ANIA_02982 (putative sucrose transporter)
- ANIA_03115 (sugar transporter-like protein)
- ANIA_03199 (hexose transporter lacpA)
- ANIA_03204 (putative MFS alpha-glucoside transporter)
- ANIA_03220 (putative MFS quinate transporter)
- ANIA_03233 (sugar porter family MFS transporter)
- ANIA_03261 (uncharacterized protein)
- ANIA_03357 (sugar porter family MFS transporter)
- ANIA_03498 (putative MFS sugar transporter)
- ANIA_03515 (uncharacterized protein)
- ANIA_03781 (uncharacterized protein)
- ANIA_03836 (uncharacterized protein)
- ANIA_03990 (hexose transporter protein)
- ANIA_04148 (monosaccharide transporter xtrE)
- ANIA_04150 (putative MFS transporter)
- ANIA_04152 (nucleobase-cation-symport-1-like protein furB)
- ANIA_04277 (sugar porter family MFS transporter)
- ANIA_04316 (putative MFS myo-inositol transporter)
- ANIA_04478 (putative cation chloride cotransporter)
- ANIA_04590 (putative MFS monosaccharide transporter)
- ANIA_04621 (uncharacterized protein)
- ANIA_04630 (sugar porter family MFS transporter)
- ANIA_05029 (uncharacterized protein)
- ANIA_05050 (sugar porter family MFS transporter)
- ANIA_05067 (putative MFS sugar transporter)
- ANIA_05104 (putative MFS monosaccharide transporter)
- ANIA_05263 (uncharacterized protein)
- ANIA_05304 (putative MFS alpha-glucoside transporter)
- ANIA_05551 (uncharacterized protein)
- ANIA_05734 (sugar porter family MFS transporter)
- ANIA_05860 (hexose transporter mstE)
- ANIA_05917 (putative MFS alpha-glucoside transporter)
- ANIA_06098 (uncharacterized protein)
- ANIA_06454 (uncharacterized protein)
- ANIA_06669 (glucose sensor mstC)
- ANIA_06805 (sugar porter family MFS transporter)
- ANIA_06811 (uncharacterized protein)
- ANIA_06831 (uncharacterized protein)
- ANIA_06834 (putative MFS sugar transporter)
- ANIA_06848 (sugar porter family MFS transporter)
- ANIA_06923 (hexose transporter hxtA)
- ANIA_07067 (uncharacterized protein)
- ANIA_07088 (uncharacterized protein)
- ANIA_07097 (putative MFS alpha-glucoside transporter)
- ANIA_07119 (uncharacterized protein)
- ANIA_07344 (uncharacterized protein)
- ANIA_07667 (sugar porter family MFS transporter)
- ANIA_07866 (putative MFS alpha-glucoside transporter)
- ANIA_07938 (sugar porter family MFS transporter)
- ANIA_08084 (sugar porter family MFS transporter)
- ANIA_08112 (uncharacterized protein)
- ANIA_08347 (uncharacterized protein)
- ANIA_08394 (uncharacterized protein)
- ANIA_08400 (sugar porter family MFS transporter)
- ANIA_08448 (uncharacterized protein)
- ANIA_08464 (sugar porter family MFS transporter)
- ANIA_08467 (sugar porter family MFS transporter)
- ANIA_08737 (glucose transporter mstA)
- ANIA_08889 (uncharacterized protein)
- ANIA_08912 (uncharacterized protein)
- ANIA_08956 (uncharacterized protein)
- ANIA_08972 (sugar porter family MFS transporter)
- ANIA_09169 (sugar porter family MFS transporter)
- ANIA_09173 (uncharacterized protein)
- ANIA_09184 (sugar porter family MFS transporter)
- ANIA_09295 (uncharacterized protein)
- ANIA_10343 (inorganic phosphate transporter)
- ANIA_10658 (uncharacterized protein)
- ANIA_10692 (uncharacterized protein)
- ANIA_10891 (sugar porter family MFS transporter)
- ANIA_11011 (inorganic phosphate transporter)
- ANIA_11029 (uncharacterized protein)
- fmqE (MFS-type transporter fmqE)
- hxt8 (putative MFS monosaccharide transporter (Hxt8))
- mfsA (glucose-inactivated glycerol proton symporter STL1)
- qutD
